Organism: Homo sapiens
Source: Harmonizome dataset NURSA Protein Complexes
Set type: protein complex
Association: protein-protein complex associations by identification of protein in complex recovered using IP-MS
Measurement: protein complex by immuno-precipitation followed by mass spectrometry

Genes (250):
DYNC1I2, RPL18, SRPK2, NAT10, RPF2, RRN3, NOP56, RPL6, POLDIP3, TAF10, SCAF11, RUVBL2, SMARCC2, NUP153, MYBBP1A, HSPA8, PDCD11, ATAD5, GTF3C2, EMSY, RBM39, MLLT1, RPL7, TUBB4B, USP36,
SF3A3, SPTBN1, RBM14, RSL1D1, BAZ2A, H1-2, SLTM, CPSF1, SF3A1, PRPF40A, MATR3, C12orf43, SIN3A, NDRG1, NPAT, PUF60, CLASP1, MTCL1, RPS25, VIM, RPL12, SRSF11, NUCLEOLIN, DNAJA1, RFC2,
COPS3, NUMA1, DIDO1, DDX21, RPL19, RFC3, DHX9, RBM34, RPL11, SPATS2, SCAF1, RPL13, DHX33, NOP2, ZFC3H1, API5, EFTUD2, CHD3, PCBP3, HIRA, HMGA1, TCOF1, MAX, TOP2A, DNTTIP2,
SUGP2, PCBP1, EBNA1BP2, HNRNPM, DDX18, PSMD14, TMPO, COPG1, TIMM44, MTREX, CHD4, RPL4, TUBB, DOCK9, SRPK1, RAD21, RRBP1, RPLP0, RPL29, RBM15, EEF1A1, BCL7B, SMARCA5, SART1, KIF14,
MOB1A, RPS11, RBM25, CKAP5, DDX50, ELOA, DDX24, RPS3A, BRIX1, PRPF4, NHSL3, HNRNPU, TOP1, EP400, AURKB, TOP2B, CEP170, ACTL6A, FNBP4, GATAD2B, LUC7L3, COPS4, GTF3C1, SMARCB1, RFC4,
EXOSC6, WDR74, EIF2S1, PPP1CC, POP1, H2AZ2, FLNA, MDC1, PABPC4, RPL3, SPTAN1, YBX1, RPRD2, XRCC6, PRPF3, NFRKB, DDX17, SEC13, RPL26, RIF1, UBE2N, CLTC, ZNF326, RPA1, DHX37,
SMC4, SMARCA4, POLR2A, GTF3C3, PRPF6, HSPA9, TAF6, SPOUT1, LMNB1, DDX5, RBMXL1, DDX27, DIMT1, RACGAP1, TAF4, DHX15, ILF3, PHF8, RPL8, MED14, RPL23A, RPL5, CHAF1A, MKI67, HSPA1L,
CDC5L, RPS3, HCFC1, YY1, RRM2, HNRNPAB, HSPA1B, HSP90AA1, RPLP2, NPM1, TBL3, PCBP2, TRIP12, UTP18, SMARCA2, LUC7L, RPL23AP5, INO80E, GTPBP4, RFC5, LARS1, AFF4, TFPT, INCENP, GATAD2A,
AKAP8, NOP58, LMNA, PRRC2C, CHAF1B, DDX31, TARDBP, TUBB3, AHCTF1, DCAF1, DKC1, ZC3H13, PDS5A, HDAC2, URB2, RPA2, SF3B3, CAPZA1, EXOSC2, CPSF6, HNRNPD, ZFR, EPRS1, HNRNPA2B1, SNRNP200,
PRPF8, RPL24, PBRM1, CMAS, RSRC2, WDR36, TJP2, TUBB2B, EXOSC10, TAF8, ACTG1, RFC1, SAMD1, PRC1, PAK1IP1, H4C4, KRI1, KHDRBS1, HNRNPK, RPL7A, HSPA5, RPS6, MTA3, POLR3H, SNRPA1

Gene list: BL2593 (RPL7A)
